# hsa-miR-4646-3p

Organism: Homo sapiens
Source: Harmonizome dataset TargetScan Predicted Nonconserved microRNA Targets
Set type: microRNA
Association: target gene-microRNA associations predicted using nonconserved miRNA seed sequences
Measurement: association by computational motif search

Genes (318):
DNAL1, LYRM1, VPS53, DMRTA2, SNRPC, TMEM17, ANKRD20A4P, ORMDL1, ANKRD20A1, KIF7, GFM1, ANKRD20A2P, THAP8, SLC10A2, ANKRD20A3P, TAF12, KANSL1L, SRGN, ANKRD9, CYP2J2, ANKRD13C, AMD1, TMED6, ADRA1A, LUZP4,
GIMAP4, DNAAF6, LPAR5, DIAPH1, TRDN, CELF5, MARCHF7, ASB16, IL20RA, SLC11A1, NFKB2, ZBTB42, KLHL42, TRIM58, FOXJ2, CNTNAP2, HMHB1, TM7SF3, MYH7B, NOLC1, MRPL35, TMEM215, SUCO, MGP, DCAF1,
GPRC5A, FOXN2, NPC1, MRPL9, CD180, PNLIPRP3, LGALSL, CPXM1, STRN3, PTPRO, MYO10, NUDT13, C5AR1, IFT38, ZNF480, SLC30A8, VPS36, KDM5D, JAKMIP3, SLC22A7, EBF3, MRTFA, OTUB2, TMED1, ZSWIM3,
MUCL3, IQGAP2, ZNF177, PDE7A, SCG3, SPEF2, MOCS2, ZNF559-ZNF177, NDST2, ZCCHC10, SERPINE1, TM4SF4, PAMR1, SMAD1, PAPLN, GUCY1A1, TCAP, CTSO, PRPF3, MOGS, WNT2B, MARCHF5, CHD5, CCRL2, CCNY,
PPP3R2, KCNMA1, NPAP1, RPL37, MYL10, EDA2R, FANCE, WDFY1, LNPEP, UXS1, BNIP3L, SLC25A36, MAP1A, DRP2, ZNF596, CLEC12B, KCNIP4, NLRC5, ICMT, TMEM39B, C12orf43, DSTYK, RCC1, ISM1, FMOD,
ZNF189, ZFP28, COA5, MAP3K7CL, ST6GALNAC6, TERF1, ZNF436, MAPDA, OAS2, PPP2R2C, RFPL1, MLYCD, IL13RA1, CTSD, PRKD3, AMIGO2, NRP2, TRIL, CTNNA1, OLAH, CABP5, SAMD5, BDNF, RGCC, SLMAP,
ZNF781, EGFLAM, SNPH, PLEKHA6, RCAN3, RPRM, SYT15, CCDC198, SLK, DDX11, ABLIM2, FSHB, PADI3, LSMEM2, ZDHHC7, TRAPPC6B, LRRC58, CAPS, EIF5AL1, CCSER1, GRK6, WSB1, FGF1, RPL36A-HNRNPH2, CFAP418,
SSPN, ERO1B, FAABTP, SHISAL2B, CA5B, HNRNPH2, SRSF7, SOX1, HNF1A, AOC3, TBC1D28, NHLRC4, GBP5, KLF8, ZC3H11A, BTNL9, COL14A1, WDR35, RESF1, RAB10, SLC8A3, MPDU1, SOX12, CST9, PSMA5,
TNFRSF10D, TRIM27, HMGN3, EPN3, ELL2, SYT11, ANGPTL8, TPD52L3, CLNK, IBA57, DENND4C, SLC39A14, SASH3, ZHX2, SLC7A14, PLCL1, PTX3, AP5B1, SRSF10, GPR4, DHX8, NR2C2AP, RARG, CREG1, PRLR,
MIS18A, CXCL8, STK10, KLHL3, ATP8B4, GIMAP1, ZCCHC24, PCSK9, CCDC172, SLC2A4, CEP19, B3GNT9, TMEM220, ENKUR, TXLNG, ADCY3, SCARA5, RPS17, BTBD1, PPP1CB, SMARCC1, MAGEA9B, TSPAN33, PDGFRB, DMXL1,
SCYL3, SLC35A1, TRABD2B, PFKFB2, LUC7L3, INTS6, SEMA5A, LDLR, TMEM132B, MAGEA9, ERLIN2, ABHD17C, GON7, KLLN, SLC39A11, PDXK, OGFOD3, MEGF8, RAP2A, KNSTRN, CHST3, CSE1L, LPIN2, CERS6, SLITRK6,
ADAT2, KCNJ1, RUNX1, NT5DC1, ZNF678, POLR1C, PRSS23, CHTF8, ZEB1, TSSC4, ZGLP1, CEACAM4, WWP2, ZNF300, INKA1, VLDLR, PPIP5K2, UBE2A, EARS2, STK32A, EGF, IL11, NGRN, MS4A1, KANSL3,
USP48, PDE4D, PDPR, ARL4A, TMEM107, GGTLC2, PRR29, HAP1, EGFR, STARD7, NEUROD6, CA12, PAQR4, RASGRF2, SLC46A3, FANCC, GGT1, ETV7

Link: http://www.targetscan.org/cgi-bin/targetscan/vert_70/targetscan.cgi?mirg=hsa-miR-4646-3p
